beta-thalassemia major
Homo sapiens, Alliance of Genome Resources disease annotations

A beta thalassemia that is characterized by severe anemia and enlarged liver and spleen before 2 years of age.

Identifier: DOID:0080771
Synonyms: beta+ thalassemia, silent allele; beta-E-thalassemia; beta-Knossos-thalassemia; beta-plus-thalassemia; Beta-Showa-Yakushiji Thalassemia; beta-thal/Hb E
Parent terms: is a autosomal recessive disease; is a beta thalassemia
Evidence codes: IEP expression pattern

Associated genes (2):
- PON1 (paraoxonase 1): marker, IEP PMID:17617032
- INS (insulin): marker, IEP PMID:12589110
